Organism: Mus musculus
Source: miEAA, miRTarBase mature

microRNAs (1):
- mmu-miR-9-5p

microRNA set: Rbm25
